Organism: Homo sapiens
Source: miEAA, NPInter mature

microRNAs (1):
hsa-miR-324-3p

microRNA set: FAM43B
